# epinephrine uptake

Organism: Macaca mulatta
Source: Gene Ontology annotations
Aspect: biological process
Evidence codes: IEA electronic annotation

The directed movement of epinephrine into a cell, typically presynaptic neurons or glial cells. Epinephrine is a hormone produced by the medulla of the adrenal glands that increases heart activity, improves the power and prolongs the action of muscles, and increases the rate and depth of breathing. It is synthesized by the methylation of norepinephrine.

Genes annotated directly (2):
- SLC22A3 (solute carrier family 22 member 3): involved in, IEA
- SLC29A4 (solute carrier family 29 member 4): involved in, IEA

Identifier: GO:0051625
Synonyms: adrenaline reuptake; adrenaline uptake; epinephrine import; epinephrine reuptake
Parent terms: is a transport
